# negative cofactor 2 complex

Organism: Schizosaccharomyces pombe
Source: Gene Ontology annotations
Aspect: cellular component
Evidence codes: IBA biological aspect of ancestor; IEA electronic annotation

A heterodimeric protein complex that can stably associate with TATA-binding protein on promoters, thereby preventing the assembly of transcription factors TFIIA and TFIIB and leading to repression of RNA polymerase II transcription. The two subunits, NC2alpha (Drap1) and NC2beta (Dr1), dimerize through histone fold domains of the H2A/H2B type present in the amino termini.

Genes annotated directly (2):
- ncb2 (transcription corepressor): part of, IEA; IBA
- bur6 (negative cofactor 2 complex subunit Bur6): part of, IBA

Identifier: GO:0017054
Parent terms: is a RNA polymerase II transcription repressor complex
